Organism: Homo sapiens
Source: Rat Genome Database disease ontology annotations
Evidence codes: IAGP association of genotype and phenotype

Genes annotated directly (1):
- KAT8 (lysine acetyltransferase 8): IAGP from ClinVar; IAGP from OMIM; IAGP from ClinVar PMID:25741868

Disease: LI-GHORBANI-WEISZ-HUBSHMAN SYNDROME
A neurodevelopmental disorder characterized by global developmental delay, impaired intellectual development with language delay, and mild dysmorphic features.
Identifier: DOID:9000897
Synonyms: KAT8-RELATED DISORDER; LIGOWS
Parent terms: is a intellectual disability; is a Neurodevelopmental Disorders; is a Language Development Disorders
